MP_DECREASED_SMALL_INTESTINAL_VILLUS_HEIGHT
Mus musculus, MSigDB 2026.2.Mm, Mammalian Phenotype Ontology

decreased height of the tiny hair-like projections which protrude from the inside of the small intestine and contain blood vessels that capture digested nutrients that are absorbed through the intestinal wall; usually accompanied by crypt elongation or hyperplasia

Exact source: MP:0014082

Members (9):
Ap1m2 Bcl2 Brca1 Hr Mex3a Pot1a Slc24a3 Slc6a4 Thra
